# Ticlopidine Action Pathway

Organism: Rattus norvegicus
Source: SMPDB, Enrichment Map gene sets
Note: members projected from human orthologs

Genes (1):
P2ry12

Identifier: SMP0000261
